Biotinidase deficiency
Homo sapiens, Enrichr library Rare Diseases AutoRIF ARCHS4 Predictions

Set type: genes associated with a disease
Resource: https://amp.pharm.mssm.edu/geneshot/

Genes (200):
A1CF, AADAC, ABCB11, ABCB4, ABCC6, ABCG5, ABCG8, ACOT12, ACOX2, ACSM2A, ACSM2B, ACSM5, ADH1A, ADH1B, ADH1C, ADH4, ADH6, AFM, AGT, AGXT, AGXT2, AKR1C4, ALB, ALDH1L1, ALDH2,
ALDH4A1, AMBP, ANG, ANGPTL3, AOX1, APCS, APOA5, APOC1, APOC2, APOC3, APOC4-APOC2, APOF, APOH, ARG1, ARHGEF10L, ASGR1, ASGR2, ASL, BAAT, BHMT, BHMT2, C2, C3, C3P1, C4A,
C4B, C4BPA, C5, C6, C8A, C8B, C9, CES1, CFB, CFH, CFHR1, CFHR2, CFHR3, CFHR4, CFHR5, CFI, CPB2, CYP2A6, CYP2B6, CYP2C18, CYP2C8, CYP2C9, CYP2D6, CYP2E1, CYP4A11,
CYP4A22, CYP4F2, CYP8B1, DMGDH, DPYS, EHHADH, ENTPD5, EPHX1, F11, F12, F13B, F2, F5, F7, F9, FCN2, FGA, FGB, FGG, FGL1, FMO3, FMO5, FTCD, G6PC1, GATM,
GBP7, GC, GCKR, GJB1, GLYAT, GLYATL1, GLYCTK, GNMT, GPT, GYS2, HABP2, HAO1, HAO2, HGD, HGFAC, HNF4A, HP, HPD, HPN, HPR, HPX, HRG, HSD17B6, HYAL1, INHBC,
ITIH1, ITIH2, ITIH3, ITIH4, KNG1, LDHD, LPA, MAOB, MASP2, MAT1A, MBL2, MLXIPL, MST1, MTARC2, MTND4P20, NAT2, NR1H4, NR1I2, ORM1, ORM2, OTC, PAH, PC, PCK1, PCK2,
PGLYRP2, PIPOX, PLG, PLGLB2, PON1, POR, PROC, PRODH2, RBP4, RGN, RP4-608O15.3, RP5-966M1.6, SAA4, SDS, SEC16B, SELENOP, SERPINA1, SERPINA10, SERPINA11, SERPINA4, SERPINA7, SERPINC1, SERPIND1, SERPINF2, SHMT1,
SLC10A1, SLC22A1, SLC22A7, SLC25A47, SLC28A1, SLC2A2, SLC38A3, SLCO1B1, SLCO2B1, TAT, TDO2, TF, TMEM176A, TMPRSS6, TMT1A, UGT1A1, UGT1A3, UGT1A4, UGT1A9, UGT2B10, UGT2B15, UGT2B4, UGT2B7, UROC1, VTN
